Set: MP:0001438 aphagia
Species: Mus musculus
Database: Enrichr library MGI Mammalian Phenotype 2017
Set type: genes associated with a phenotype

Genes (29):
Ilk, Slc4a2, Rfx6, Tgm1, Dync1h1, Itgb4, Zmpste24, Prrx1, Acan, Hax1, Robo1, Casr, Gba1, Tbr1, Pex2, Olig2, Cftr, Evc, En1, Socs7, Tshz1, Hoxa2, Grin1, Lgi1, Pou4f1,
Prx, Lamc2, Pex13, Foxd1
